Transcription factor: EEA1 (early endosome antigen 1)
Species: Homo sapiens
Database: ChEA3 tissue library, liver
Content: genes co-expressed with the factor in samples of this tissue

Co-expressed genes (300):
GOLGA4, TRIP11, MAN1A2, BRD10, MAGI3, PIK3C2A, SCAF11, PBRM1, CLIP1, QKI, APPL1, HCFC2, ATRX, AKAP9, SRFBP1, RDX, RAB3GAP2, PURA, SLC16A7, BMPR2, DOCK4, ITPR2, WASHC4, DST, EDEM3,
ZNF148, EXOC5, CEP85L, PHF3, LPP, AC004980.10, CHD9, RP11-57K17.1, CDC73, BDP1, ZNF470, NCOR1, RB1CC1, PJA2, TENT4B, ZDHHC21, CAPN7, USP25, CEP290, GTF2A1, PIBF1, CLOCK, ANKAR, ZNF281, LATS1,
COG5, YES1, USF3, ERCC6L2, CWF19L2, WWC2, ARID4A, CRYBG3, SCAPER, AFF4, ZDBF2, ARHGAP5, BLTP1, ITSN2, CNTLN, ZBTB10, ZNF292, PALS2, RBMS3, EVI5, PPIG, GOLGB1, SMC5, ZNF800, ADGRG6,
APC, WDFY1, ANKRD26, ARID4B, STK3, ZNF654, FNDC3B, ABCA1, BLTP3B, BCLAF1, NOC3L, REST, TFPI, UBE2CP3, LMBRD2, RSF1, WASL, PANK3, PDLIM5, CHM, C5orf24, DLG1, CDC42BPA, PPP2R5E, RP11-603K19.1,
NECTIN3, FER, MIA2, MTMR9, UBE4A, ATXN7, LIN7A, MAN2A1, MKLN1, PROX1, RAB21, NAA30, STAG1, FRS2, RP11-474D14.2, ATF2, TAS2R3, PHC3, UTRN, ZFYVE9, ELK4, DMXL1, TFEC, RC3H1, ZNF644,
MARK3P1, NBEAL1, ZFX, PTPN11, DIS3, ZBTB41, GNG12, AC008565.1, KCNAB1, ARFGEF1, KRR1, RBM41, NEMF, CCDC186, SETD2, CCDC88A, ESCO1, SLK, MAB21L3, CALD1, KIF5B, MAP3K2, CLINT1, CCDC144A, SETX,
RPL35P3, RNF169, TMEM263, LTN1, USP9X, SHPRH, ZNF507, KIAA0825, ROCK2, SEC24A, PLS3, BRAF, PLEKHA5, LPGAT1, TCEA1P2, CEP350, NCOA2, CUL5, PHACTR2, ERBIN, CILK1, ANKRD50, CAMK4, USP45, CERT1,
RP11-536C10.3, STRN3, WFDC11, PDE12, ZBED6, XRN1, PGAP1, RUFY2, KTN1, PREPL, PTAR1, RP11-47I22.4, ARHGAP24, RP3-406A7.5, USP16, IBTK, ENTPD7, RAD50, SNTB2, SOCS4, ARHGAP29, RNF133, ZFR, GPATCH11, MOSPD2,
SLC4A7, TLR4, ZFYVE16, RNF180, NIPBL, NAA25, PAWR, SLAIN2, RPS12P5, ITSN1, SKIL, LARP4, MID2, RRM2B, NHLRC2, ZFHX4, SPINK9, GXYLT1, BAZ2B, UBR3, PKN2, PREX2, KIAA1143, SRPK2, DIAPH2,
RO60, DNAJC21, CCT5P1, RICTOR, RNF148, SPAG9, EXOC8, NCKAP1, RP11-263K4.1, PCNX1, LRRC40, ZZZ3, N4BP2, ERC1, NR5A2, PGGT1B, CDK13, RP5-1163L11.2, DOCK7, PRKAR2A, OR52B6, LSM3P4, UBE3A, SLC30A1, ATP13A3,
BOD1L1, MED13, HINT2P1, TRNT1, LIFR, IDE, RP11-108M11.3, GPR135, KIAA1958, CYP51A1P3, COBLL1, TASOR2, MTATP6P19, ETAA1, MIB1, CEP170, RELL1, AC024067.1, RANBP6, SELENOI, FEZ2, LRP6, GDAP2, VCPIP1, EGLN1,
ATR, SEC23A, TOGARAM1, AHCTF1, BBX, ADAD1P2, NFIB, DNAH14, CDK14, RP11-378J18.6, FHIP2A, KIF21A, ACBD3, OTUD4, ARPP19, DNAJB14, SASH1, SLC10A5, LRRC18, FBXO28, RALGAPA1, AFG1L, CNOT4, UEVLD, RC3H2
